CTB-43E15.3
Homo sapiens, miEAA, NPInter mature

microRNAs (6):
hsa-miR-216a-3p, hsa-miR-30b-3p, hsa-miR-30d-3p, hsa-miR-30e-3p, hsa-miR-485-3p, hsa-miR-6884-5p
